midbrain lateral wall
Mus musculus, Alliance of Genome Resources curated wild-type expression

Identifier: EMAPA:16976
Parent terms: part of midbrain
Child terms with annotated genes: midbrain mantle layer (638); midbrain marginal layer (71); midbrain ventricular layer (845)
Aspect: anatomical structure
Further genes annotated only to more specific terms: 1336

Genes expressed here (78):
- Add2 (adducin 2): (TS23, RNA in situ) PMID:21267068
- Cacng4 (calcium channel, voltage-dependent, gamma subunit 4): (TS23, RNA in situ) PMID:21267068
- Gba2 (glucosidase beta 2): (TS23, RNA in situ) PMID:21267068
- Nutf2 (nuclear transport factor 2): (TS23, RNA in situ) PMID:21267068
- Nme1 (NME/NM23 nucleoside diphosphate kinase 1): (TS22, RNA in situ) PMID:17033939
- Clybl (citrate lyase beta like): (TS23, RNA in situ) PMID:21267068
- Wnt1 (WNT family member 1): (TS22, RNA in situ) PMID:3594565; (TS17, RNA in situ) PMID:3594565; 1 more
- Pafah1b1 (platelet-activating factor acetylhydrolase, isoform 1b, subunit 1): (TS25, RNA in situ) PMID:22522921; (TS22, RNA in situ) PMID:22522921
- Dnajb5 (DnaJ heat shock protein family (Hsp40) member B5): (TS23, RNA in situ) PMID:21267068
- Pax7 (paired box 7): (TS20, RNA in situ) PMID:19298856
- Zfp647 (zinc finger protein 647): (TS23, RNA in situ) PMID:21267068
- Ncam1 (neural cell adhesion molecule 1): (TS17, RNA in situ) PMID:7910552
- Tmem14c (transmembrane protein 14C): (TS23, RNA in situ) PMID:21267068
- Pafah1b3 (platelet-activating factor acetylhydrolase, isoform 1b, subunit 3): (TS25, RNA in situ) PMID:22522921; (TS22, RNA in situ) PMID:22522921
- Esr2 (estrogen receptor 2 (beta)): (TS26, immunohistochemistry) PMID:17159139; (TS20, immunohistochemistry) PMID:17159139
- Map2 (microtubule-associated protein 2): (TS22, immunohistochemistry) PMID:7956838; (TS20, immunohistochemistry) PMID:7956838; 1 more
- Lpar2 (lysophosphatidic acid receptor 2): (TS23, RNA in situ) PMID:21267068
- Pax3 (paired box 3): (TS20, RNA in situ) PMID:2022185
- Notch2 (notch 2): (TS19, knock-in reporter) PMID:12242712
- Hmox1 (heme oxygenase 1): (TS20, immunohistochemistry) PMID:37480265
- Bub3 (BUB3 mitotic checkpoint protein): (TS23, RNA in situ) PMID:21267068
- Adcy8 (adenylate cyclase 8): (TS22, RNA in situ) PMID:16615126
- Tcf3 (transcription factor 3): (TS21, RNA in situ) PMID:24952961; (TS24, RNA in situ) PMID:24952961
- Chrna6 (cholinergic receptor, nicotinic, alpha polypeptide 6): (TS23, RNA in situ) PMID:21267068
- Sema6d (sema domain, transmembrane domain (TM), and cytoplasmic domain, (semaphorin) 6D): (TS21, RNA in situ) PMID:12110693
- Shh (sonic hedgehog signaling molecule): (TS19, RNA in situ) PMID:23324743; (TS20, RNA in situ) PMID:19298856; 1 more
- Usp8 (ubiquitin specific peptidase 8): (TS22, immunohistochemistry) PMID:20633544
- Rcc1 (regulator of chromosome condensation 1): (TS23, RNA in situ) PMID:21267068
- Pax6 (paired box 6): (TS20, RNA in situ) PMID:19298856
- Dbx1 (developing brain homeobox 1): (TS20, RNA in situ) PMID:19298856
- Scg3 (secretogranin III): (TS23, RNA in situ) PMID:21267068
- Fzd2 (frizzled class receptor 2): (TS17, RNA in situ) PMID:17582687
- Dnaaf2 (dynein, axonemal assembly factor 2): (TS23, RNA in situ) PMID:21267068
- Pafah1b2 (platelet-activating factor acetylhydrolase, isoform 1b, subunit 2): (TS25, RNA in situ) PMID:22522921
- Reep3 (receptor accessory protein 3): (TS22, RNA in situ) PMID:21345367
- Unc45a (unc-45 myosin chaperone A): (TS23, RNA in situ) PMID:21267068
- Lypd1 (Ly6/Plaur domain containing 1): (TS23, RNA in situ) PMID:21267068
- Tubb3 (tubulin, beta 3 class III): (TS20, immunohistochemistry) PMID:23324743
- Gpsm2 (G-protein signalling modulator 2 (AGS3-like, C. elegans)): (TS20, RNA in situ) PMID:12571286
- Cdh1 (cadherin 1): (TS20, immunohistochemistry) PMID:1295725
- Atp6v1g2 (ATPase, H+ transporting, lysosomal V1 subunit G2): (TS23, RNA in situ) PMID:21267068
- Kbtbd4 (kelch repeat and BTB (POZ) domain containing 4): (TS23, RNA in situ) PMID:21267068
- Atp6v1b1 (ATPase, H+ transporting, lysosomal V1 subunit B1): (TS23, RNA in situ) PMID:21267068
- Mtss2 (MTSS I-BAR domain containing 2): (TS23, RNA in situ) PMID:21267068
- Nkx6-1 (NK6 homeobox 1): (TS20, immunohistochemistry) PMID:23324743; (TS19, immunohistochemistry) PMID:23324743
- Ebf2 (early B cell factor 2): (TS17, RNA in situ) PMID:9211912
- Nyap1 (neuronal tyrosine-phosphorylated phosphoinositide 3-kinase adaptor 1): (TS23, RNA in situ) PMID:21267068
- Fbxo25 (F-box protein 25): (TS22, RNA in situ) PMID:16278047
- Usp22 (ubiquitin specific peptidase 22): (TS23, RNA in situ) PMID:21267068
- Snca (synuclein, alpha): (TS24, immunohistochemistry) PMID:19885730; (TS22, immunohistochemistry) PMID:19885730
- En1 (engrailed 1): (TS19, immunohistochemistry) PMID:19940436
- Fabp7 (fatty acid binding protein 7, brain): (TS22, immunohistochemistry) PMID:7956838; (TS20, immunohistochemistry) PMID:7956838; 1 more
- Kit (Kit proto-oncogene receptor tyrosine kinase): (TS19, RNA in situ) PMID:1714375
- Fzd10 (frizzled class receptor 10): (TS20, RNA in situ) PMID:17582687
- Zik1 (zinc finger protein interacting with K protein 1): (TS23, RNA in situ) PMID:21267068
- Phox2a (paired-like homeobox 2a): (TS17, RNA in situ) PMID:7910552
- Foxa1 (forkhead box A1): (TS23, RNA in situ) PMID:21267068
- Nkx2-2 (NK2 homeobox 2): (TS20, immunohistochemistry) PMID:19298856; (TS17, immunohistochemistry) PMID:19298856
- Pde10a (phosphodiesterase 10A): (TS23, RNA in situ) PMID:21267068
- Dennd6b (DENN domain containing 6B): (TS23, RNA in situ) PMID:21267068
- Gli3 (GLI-Kruppel family member GLI3): (TS20, RNA in situ) PMID:19298856
- Sema6c (sema domain, transmembrane domain (TM), and cytoplasmic domain, (semaphorin) 6C): (TS21, RNA in situ) PMID:12110693
- Osbpl6 (oxysterol binding protein-like 6): (TS23, RNA in situ) PMID:21267068
- Tgif1 (TGFB-induced factor homeobox 1): (TS20, RNA in situ) PMID:8901052
- Prune1 (prune exopolyphosphatase): (TS22, RNA in situ) PMID:17033939
- Nr4a2 (nuclear receptor subfamily 4, group A, member 2): (TS19, immunohistochemistry) PMID:23324743; (TS20, immunohistochemistry) PMID:23324743
- Fgfr1 (fibroblast growth factor receptor 1): (TS20, RNA in situ) PMID:19544582
- Draxin (dorsal inhibitory axon guidance protein): (TS23, RNA in situ) PMID:21267068
- Fzd8 (frizzled class receptor 8): (TS20, RNA in situ) PMID:17582687
- Rxrg (retinoid X receptor gamma): (TS23, RNA in situ) PMID:21267068
- Fzd1 (frizzled class receptor 1): (TS17, RNA in situ) PMID:17582687
- Ptpro (protein tyrosine phosphatase receptor type O): (TS23, RNA in situ) PMID:21267068
- Neurog1 (neurogenin 1): (TS21, RNA in situ) PMID:24952961; (TS24, RNA in situ) PMID:24952961
- Ascl1 (achaete-scute family bHLH transcription factor 1): (TS19, RNA in situ) PMID:23324743
- Foxa2 (forkhead box A2): (TS20, immunohistochemistry) PMID:23324743; (TS18, immunohistochemistry) PMID:8813084; 1 more
- Naip1 (NLR family, apoptosis inhibitory protein 1): (TS22, RNA in situ) PMID:11930148
- Cadps (Ca2+-dependent secretion activator): (TS23, RNA in situ) PMID:21267068
- Dpyd (dihydropyrimidine dehydrogenase): (TS23, RNA in situ) PMID:21267068
